Organism: Homo sapiens
Source: Harmonizome dataset CCLE Cell Line Gene Mutation Profiles
Set type: cell line
Association: gene-cell line associations by mutation of gene in cell line
Measurement: gene mutation by hybrid capture sequencing

Genes (98):
- AAK1 (AP2 associated kinase 1)
- ACACA (acetyl-CoA carboxylase alpha)
- ADAM17 (ADAM metallopeptidase domain 17)
- ADAM28 (ADAM metallopeptidase domain 28)
- ADGRG4 (adhesion G protein-coupled receptor G4)
- AKAP12 (A-kinase anchoring protein 12)
- AKAP9 (A-kinase anchoring protein 9)
- AMHR2 (anti-Mullerian hormone receptor type 2)
- BCL9 (BCL9 transcription coactivator)
- BRAF (B-Raf proto-oncogene, serine/threonine kinase)
- CACNB2 (calcium voltage-gated channel auxiliary subunit beta 2)
- CAMKV (CaM kinase like vesicle associated)
- CARD14 (caspase recruitment domain family member 14)
- CCR6 (C-C motif chemokine receptor 6)
- CDH2 (cadherin 2)
- CDKN2A (cyclin dependent kinase inhibitor 2A)
- CEP43 (centrosomal protein 43)
- CHD1 (chromodomain helicase DNA binding protein 1)
- CHRNB4 (cholinergic receptor nicotinic beta 4 subunit)
- CLTCL1 (clathrin heavy chain like 1)
- CNTRL (centriolin)
- CREBBP (CREB binding lysine acetyltransferase)
- CXCL12 (C-X-C motif chemokine ligand 12)
- CYP17A1 (cytochrome P450 family 17 subfamily A member 1)
- DGKB (diacylglycerol kinase beta)
- DOCK3 (dedicator of cytokinesis 3)
- DYRK4 (dual specificity tyrosine phosphorylation regulated kinase 4)
- EEF2K (eukaryotic elongation factor 2 kinase)
- EPHA6 (EPH receptor A6)
- EPHA8 (EPH receptor A8)
- ETV1 (ETS variant transcription factor 1)
- FBN1 (fibrillin 1)
- FGFR3 (fibroblast growth factor receptor 3)
- FLI1 (Fli-1 proto-oncogene, ETS transcription factor)
- FLNB (filamin B)
- FN1 (fibronectin 1)
- GPR141 (G protein-coupled receptor 141)
- GRIA3 (glutamate ionotropic receptor AMPA type subunit 3)
- GUCY2C (guanylate cyclase 2C)
- GUCY2D (guanylate cyclase 2D, retinal)
- HNF1A (HNF1 homeobox A)
- HSP90B1 (heat shock protein 90 beta family member 1)
- ILK (integrin linked kinase)
- ITGB4 (integrin subunit beta 4)
- ITPR2 (inositol 1,4,5-trisphosphate receptor type 2)
- KIT (KIT proto-oncogene, receptor tyrosine kinase)
- KLK7 (kallikrein related peptidase 7)
- LMNB2 (lamin B2)
- MAK (male germ cell associated kinase)
- MAML3 (mastermind like transcriptional coactivator 3)
- MAP3K1 (mitogen-activated protein kinase kinase kinase 1)
- MAP3K14 (mitogen-activated protein kinase kinase kinase 14)
- MAP3K19 (mitogen-activated protein kinase kinase kinase 19)
- MAPK7 (mitogen-activated protein kinase 7)
- MAPKBP1 (mitogen-activated protein kinase binding protein 1)
- MEF2A (myocyte enhancer factor 2A)
- MET (MET proto-oncogene, receptor tyrosine kinase)
- MYO3A (myosin IIIA)
- NCAM1 (neural cell adhesion molecule 1)
- NCOA3 (nuclear receptor coactivator 3)
- NEK3 (NIMA related kinase 3)
- NIPBL (NIPBL cohesin loading factor)
- NOS2 (nitric oxide synthase 2)
- NOTCH3 (notch receptor 3)
- NOTCH4 (notch receptor 4)
- NR1H2 (nuclear receptor subfamily 1 group H member 2)
- NUMA1 (nuclear mitotic apparatus protein 1)
- OLIG2 (oligodendrocyte transcription factor 2)
- PALB2 (partner and localizer of BRCA2)
- PAX3 (paired box 3)
- PIK3C2G (phosphatidylinositol-4-phosphate 3-kinase catalytic subunit type 2 gamma)
- PIK3CA (phosphatidylinositol-4,5-bisphosphate 3-kinase catalytic subunit alpha)
- PRDM16 (PR/SET domain 16)
- PRKAA1 (protein kinase AMP-activated catalytic subunit alpha 1)
- PRKAA2 (protein kinase AMP-activated catalytic subunit alpha 2)
- PRKDC (protein kinase, DNA-activated, catalytic subunit)
- RECQL4 (RecQ like helicase 4)
- RGL1 (ral guanine nucleotide dissociation stimulator like 1)
- RGS22 (regulator of G protein signaling 22)
- ROBO1 (roundabout guidance receptor 1)
- ROBO2 (roundabout guidance receptor 2)
- RPS6KB1 (ribosomal protein S6 kinase B1)
- STK25 (serine/threonine kinase 25)
- STK31 (serine/threonine kinase 31)
- TEC (tec protein tyrosine kinase)
- TNK2 (tyrosine kinase non receptor 2)
- TOPBP1 (DNA topoisomerase II binding protein 1)
- TP63 (tumor protein p63)
- TRPS1 (transcriptional repressor GATA binding 1)
- TSC2 (TSC complex subunit 2)
- TSHR (thyroid stimulating hormone receptor)
- TTBK1 (tau tubulin kinase 1)
- UBE2O (ubiquitin conjugating enzyme E2 O)
- VEGFC (vascular endothelial growth factor C)
- WNK4 (WNK lysine deficient protein kinase 4)
- ZBTB16 (zinc finger and BTB domain containing 16)
- ZMYND10 (zinc finger MYND-type containing 10)
- ZNF423 (zinc finger protein 423)

Set: NCIH508
disease: colorectal adenocarcinoma (Cell Line Ontology, CLO_0008091)
